# pyrimidine ribonucleotide metabolic process

Organism: Danio rerio
Source: Gene Ontology annotations
Aspect: biological process
Evidence codes: IEA electronic annotation

The chemical reactions and pathways involving a pyrimidine ribonucleotide, a compound consisting of nucleoside (a pyrimidine base linked to a ribose sugar) esterified with a phosphate group at either the 3' or 5'-hydroxyl group of the sugar.

Genes annotated directly (2):
- cdaa (cytidine deaminase a): involved in, IEA
- zgc:103586 (zgc:103586): involved in, IEA

Further genes annotated to more specific terms (23):
- umps (uridine monophosphate synthetase)
- nme7 (NME/NM23 family member 7)
- nme4 (NME/NM23 nucleoside diphosphate kinase 4)
- nme9 (NME/NM23 family member 9)
- uck2b (uridine-cytidine kinase 2b)
- uck1 (uridine-cytidine kinase 1)
- nme5 (NME/NM23 family member 5)
- entpd5a (ectonucleoside triphosphate diphosphohydrolase 5a)
- si:ch211-243j20.2 (si:ch211-243j20.2)
- uckl1b (uridine-cytidine kinase 1-like 1b)
- nme2a (NME/NM23 nucleoside diphosphate kinase 2a)
- cad (carbamoyl-phosphate synthetase 2, aspartate transcarbamylase, and dihydroorotase)
- nme2b.1 (NME/NM23 nucleoside diphosphate kinase 2b, tandem duplicate 1)
- uckl1a (uridine-cytidine kinase 1-like 1a)
- uck2a (uridine-cytidine kinase 2a)
- ak9 (adenylate kinase 9)
- nme3 (NME/NM23 nucleoside diphosphate kinase 3)
- ctps1b (CTP synthase 1b)
- ctps1a (CTP synthase 1a)
- entpd4 (ectonucleoside triphosphate diphosphohydrolase 4)
- cmpk1 (cytidine/uridine monophosphate kinase 1)
- upp1 (uridine phosphorylase 1)
- nme6 (NME/NM23 nucleoside diphosphate kinase 6)

Identifier: GO:0009218
Synonyms: pyrimidine ribonucleotide metabolism
Parent terms: is a pyrimidine nucleotide metabolic process; is a ribonucleotide metabolic process
Child terms with annotated genes: pyrimidine ribonucleotide biosynthetic process (21); pyrimidine ribonucleotide catabolic process (2); CMP metabolic process (3); CTP metabolic process (17); UDP metabolic process (4); UMP metabolic process (9); UTP metabolic process (8); CDP metabolic process (2)
